# DCLK1

Organism: Homo sapiens
Source: Harmonizome dataset PhosphoSitePlus Substrates of Kinases
Set type: kinase
Association: substrate-kinase associations from low-throughput or high-throughput phosphoproteomics data
Measurement: association by data aggregation

doublecortin-like kinase 1. This gene encodes a member of the protein kinase superfamily and the doublecortin family. The protein encoded by this gene contains two N-terminal doublecortin domains, which bind microtubules and regulate microtubule polymerization, a C-terminal serine/threonine protein kinase domain, which shows substantial homology to Ca2+/calmodulin-dependent protein kinase, and a serine/proline-rich domain in between the doublecortin and the protein kinase domains, which mediates multiple protein-protein interactions. The microtubule-polymerizing activity of the encoded protein is independent of its protein kinase activity. The encoded protein is involved in several different cellular processes, including neuronal migration, retrograde transport, neuronal apoptosis and neurogenesis. This gene is up-regulated by brain-derived neurotrophic factor and associated with memory and general cognitive abilities. Multiple transcript variants generated by two alternative promoter usage and alternative splicing have been reported, but the full-length nature and biological validity of some variants have not been defined. These variants encode different isoforms, which are differentially expressed and have different kinase activities.[provided by RefSeq, Sep 2010] (NCBI Entrez Gene Database, 9201)

Genes (1):
DCLK1

Link: http://www.ncbi.nlm.nih.gov/gene/9201
